CFB messenger RNA (CFB mRNA)
Therapeutic Target Database, clinical trial target

Gene: CFB
Synonyms: C3/C5 convertase; Glycine-rich beta glycoprotein; GBG; PBF2; Properdin factor B
Class: mRNA target
EC number: EC 3.4.21.47
Function: Factor B which is part of the alternate pathway of the complement system is cleaved by factor D into 2 fragments: Ba and Bb. Bb, a serine protease, then combines with complement factor 3b to generate the C3 or C5 convertase. It has also been implicated in proliferation and differentiation of preactivated B-lymphocytes, rapid spreading of peripheral blood monocytes, stimulation of lymphocyte blastogenesis and lysis of erythrocytes. Ba inhibits the proliferation of preactivated B-lymphocytes.

Drugs by highest clinical status
Phase 2: IONIS-FB-LRx
